Organism: Homo sapiens
Source: Enrichr library DisGeNET
Set type: genes associated with a disease
Resource: https://www.disgenet.org

Genes (43):
COMT, CYP1A1, MSTN, MT-CO2, PTGS2, FGF1, CYP17A1, GSTM1, MMP9, CYP2B6, SOD2, PIK3CA, PAK1, TLR4, PAK4, MIR10B, ACVR2A, NDUFA13, TBX1, MUC16, IL10, VEGFA, MMP7, GABPA, TIMP2,
HGF, TNF, NBR1, ZEB1, NFE2L2, FGF2, CXCL8, NFKB1, ANXA2, BCL2, DNMT3A, GSTM2, ESR1, ACVR2B, MMP2, PGR, F3, IL6

Set: Endometriosis of uterus
